# PMC4532141-13058 2015 619 MOESM2 ESM.pdf-17-HMGA1 HMGA1

Organism: Homo sapiens
Source: Enrichr library Rummagene transcription factors
Set type: gene sets mined from supplementary tables of open-access papers
Resource: https://rummagene.com/

Genes (28):
- ADGRG6 (adhesion G protein-coupled receptor G6)
- ARCN1 (archain 1 coat protein complex I subunit delta)
- BID (BH3 interacting domain death agonist)
- CCN1 (cellular communication network factor 1)
- CRKL (CRK like proto-oncogene, adaptor protein)
- CTSA (cathepsin A)
- CYCS (cytochrome c, somatic)
- DDT (D-dopachrome tautomerase)
- DDTL (D-dopachrome tautomerase like)
- FKBP3 (FKBP prolyl isomerase 3)
- GRB2 (growth factor receptor bound protein 2)
- KARS1 (lysyl-tRNA synthetase 1)
- MET (MET proto-oncogene, receptor tyrosine kinase)
- MYH9 (myosin heavy chain 9)
- OGFR (opioid growth factor receptor)
- PPIC (peptidylprolyl isomerase C)
- PPP2CA (protein phosphatase 2 catalytic subunit alpha)
- PSMA6 (proteasome 20S subunit alpha 6)
- PTPRJ (protein tyrosine phosphatase receptor type J)
- S100A16 (S100 calcium binding protein A16)
- SEC24C (SEC24 homolog C, COPII component)
- SH3BGRL3 (SH3 domain binding glutamate rich protein like 3)
- SKP1 (S-phase kinase associated protein 1)
- SPAG9 (sperm associated antigen 9)
- SYTL2 (synaptotagmin like 2)
- TGOLN2 (trans-golgi network protein 2)
- TMOD3 (tropomodulin 3)
- TXNDC12 (thioredoxin domain containing 12)

Study: PMC4532141
